receptor decoy activity
Bos taurus, Gene Ontology annotations

Binding and sequestering a specific receptor ligand to prevent it from binding to its regular receptor.

Identifier: GO:0140319
Synonyms: decoy receptor
Parent terms: is a molecular sequestering activity
Aspect: molecular function
Evidence codes: IEA electronic annotation

Genes annotated directly (2):
- CTLA4 (cytotoxic T-lymphocyte associated protein 4): enables, IEA
- ACKR5 (atypical chemokine receptor 5): enables, IEA
